Anterior pituitary agenesis
Homo sapiens, Human Phenotype Ontology gene annotations

Absence of the anterior pituitary gland resulting from a developmental defect.

Identifier: HP:0010626
Synonyms: Absent pituitary gland; Aplasia of the pituitary gland
Parent terms: is a Anterior pituitary dysgenesis

Genes with this phenotype in their diseases (11):
- FOXA2 (forkhead box A2): Combined pituitary hormone deficiencies, genetic forms (ORPHA:95494, frequent)
- GATA6 (GATA binding protein 6): Pancreatic hypoplasia-diabetes-congenital heart disease syndrome (ORPHA:2255, very rare)
- GLI2 (GLI family zinc finger 2): holoprosencephaly 9 (OMIM:610829); Combined pituitary hormone deficiencies, genetic forms (ORPHA:95494, frequent)
- HESX1 (HESX homeobox 1): Combined pituitary hormone deficiencies, genetic forms (ORPHA:95494, frequent)
- LHX4 (LIM homeobox 4): Combined pituitary hormone deficiencies, genetic forms (ORPHA:95494, frequent)
- OTX2 (orthodenticle homeobox 2): Combined pituitary hormone deficiencies, genetic forms (ORPHA:95494, frequent)
- POU1F1 (POU class 1 homeobox 1): Combined pituitary hormone deficiencies, genetic forms (ORPHA:95494, frequent)
- PROP1 (PROP paired-like homeobox 1): Combined pituitary hormone deficiencies, genetic forms (ORPHA:95494, frequent)
- ROBO1 (roundabout guidance receptor 1): pituitary hormone deficiency, combined or isolated, 8 (OMIM:620303, 1/5)
- SIX3 (SIX homeobox 3): holoprosencephaly 2 (OMIM:157170)
- ZRSR2 (zinc finger CCCH-type, RNA binding motif and serine/arginine rich 2): orofaciodigital syndrome 21 (OMIM:301132, 1/1)
